Transcription factor: Max (Max protein)
Species: Mus musculus
Database: TransmiR v3, ChIP-seq

Level 1: binding at a predicted promoter (194):
mmu-mir-7656, mmu-mir-497b, mmu-mir-6546, mmu-mir-6402, mmu-mir-7060, mmu-mir-7226, mmu-mir-6934, mmu-mir-1932, mmu-mir-1933, mmu-mir-504, mmu-mir-1907, mmu-mir-690, mmu-mir-6940, mmu-mir-132, mmu-mir-568, mmu-mir-449a, mmu-mir-6948, mmu-mir-126a, mmu-mir-3102, mmu-mir-12201, mmu-mir-1970b, mmu-mir-6928, mmu-mir-6974, mmu-mir-12187, mmu-mir-804,
mmu-mir-6899, mmu-mir-702, mmu-mir-7085, mmu-mir-6982, mmu-mir-7116, mmu-mir-12202, mmu-mir-7658, mmu-mir-7687, mmu-mir-3960, mmu-mir-7225, mmu-mir-6406, mmu-mir-7655, mmu-mir-6241, mmu-mir-5620, mmu-mir-12186, mmu-mir-5113, mmu-mir-12192, mmu-mir-12193, mmu-mir-532, mmu-mir-7070, mmu-mir-449c, mmu-mir-7015, mmu-mir-701, mmu-mir-763, mmu-mir-1199,
mmu-mir-188, mmu-mir-3079, mmu-mir-342, mmu-mir-1231, mmu-mir-1962, mmu-mir-5124a, mmu-mir-9718, mmu-mir-138-2, mmu-mir-3083b, mmu-mir-500, mmu-mir-187, mmu-mir-7012, mmu-mir-8110, mmu-mir-2861, mmu-mir-7087, mmu-mir-7673, mmu-mir-3081, mmu-mir-3473c, mmu-mir-12181, mmu-mir-1900, mmu-mir-8111, mmu-mir-1191b, mmu-mir-760, mmu-mir-483, mmu-mir-598,
mmu-mir-672, mmu-mir-5135, mmu-mir-21a, mmu-mir-139, mmu-mir-383, mmu-mir-5119, mmu-mir-12206, mmu-mir-5627, mmu-mir-101c, mmu-mir-681, mmu-mir-6981, mmu-mir-124-2, mmu-mir-330, mmu-mir-6929, mmu-mir-12185, mmu-mir-1942, mmu-mir-7088, mmu-mir-6369, mmu-mir-12180, mmu-mir-5106, mmu-mir-141, mmu-mir-193b, mmu-mir-1927, mmu-mir-9b-3, mmu-mir-592,
mmu-mir-451a, mmu-mir-7671, mmu-mir-497a, mmu-mir-8109, mmu-mir-12194, mmu-mir-6903, mmu-mir-6896, mmu-mir-6941, mmu-mir-671, mmu-mir-484, mmu-mir-3572, mmu-mir-8120, mmu-mir-688, mmu-mir-195a, mmu-mir-652, mmu-mir-7044, mmu-mir-8114, mmu-mir-12188, mmu-mir-5136, mmu-mir-219a-1, mmu-mir-8091, mmu-mir-501, mmu-mir-365-1, mmu-mir-718, mmu-mir-28c,
mmu-mir-6374, mmu-mir-8096, mmu-mir-692-2, mmu-mir-7048, mmu-mir-7023, mmu-mir-1963, mmu-mir-1946b, mmu-mir-6939, mmu-mir-1893, mmu-mir-449b, mmu-mir-3057, mmu-mir-204, mmu-mir-7239, mmu-mir-695, mmu-mir-3104, mmu-mir-9-3, mmu-mir-1945, mmu-mir-1271, mmu-mir-7043, mmu-mir-5104b, mmu-mir-6980, mmu-mir-7055, mmu-mir-16-1, mmu-mir-5129, mmu-mir-3535,
mmu-mir-15a, mmu-mir-7216, mmu-mir-3086, mmu-mir-10a, mmu-mir-212, mmu-mir-3962, mmu-mir-335, mmu-mir-135b, mmu-mir-7047, mmu-mir-362, mmu-mir-6943, mmu-mir-203b, mmu-mir-142b, mmu-mir-8102, mmu-mir-12203, mmu-mir-3105, mmu-mir-128-2, mmu-mir-7b, mmu-mir-7688, mmu-mir-1970c, mmu-mir-1901, mmu-mir-466j, mmu-mir-7220, mmu-mir-5098, mmu-mir-762,
mmu-mir-6927, mmu-mir-6956, mmu-mir-146b, mmu-mir-713, mmu-mir-7025, mmu-mir-6394, mmu-mir-1956, mmu-mir-7235, mmu-mir-455, mmu-mir-708, mmu-mir-8115, mmu-mir-7040, mmu-mir-200c, mmu-mir-6236, mmu-mir-144, mmu-mir-12197, mmu-mir-8099-1, mmu-mir-692-3, mmu-mir-6906

Level 2: binding at a promoter supported by high-throughput data (400):
mmu-mir-5616 mmu-mir-223 mmu-mir-7668 mmu-mir-3066 mmu-mir-7011 mmu-mir-3082 mmu-mir-692-1 mmu-mir-219c mmu-mir-6967-2 mmu-mir-5134 mmu-mir-6403 mmu-mir-7665 mmu-mir-3068 mmu-mir-8097 mmu-mir-6964 mmu-mir-664 mmu-mir-6944 mmu-mir-146a mmu-mir-3113 mmu-mir-1934 mmu-mir-6907 mmu-let-7c-2 mmu-mir-106b mmu-mir-7657 mmu-mir-3106
mmu-mir-3569 mmu-mir-6911 mmu-mir-218-2 mmu-mir-693 mmu-mir-1898 mmu-mir-7002 mmu-mir-7676-2 mmu-mir-3062 mmu-mir-6538 mmu-mir-92a-2 mmu-mir-5130 mmu-mir-6970 mmu-mir-6371 mmu-mir-3620 mmu-mir-3077 mmu-mir-6952 mmu-mir-7064 mmu-mir-744 mmu-mir-7243 mmu-mir-7237 mmu-mir-7041 mmu-let-7b mmu-mir-8108 mmu-mir-7008 mmu-mir-186
mmu-mir-7020 mmu-mir-3618 mmu-mir-30e mmu-mir-7050 mmu-mir-7069 mmu-mir-8103 mmu-mir-6920 mmu-mir-7118 mmu-mir-20b mmu-mir-7089 mmu-mir-5622 mmu-mir-7057 mmu-mir-6995 mmu-mir-7071 mmu-mir-6926 mmu-mir-7647 mmu-mir-6769b mmu-mir-19b-2 mmu-mir-6954 mmu-mir-29b-2 mmu-mir-6963 mmu-mir-7682 mmu-mir-7051 mmu-mir-879 mmu-mir-7006
mmu-mir-7238 mmu-mir-6987 mmu-mir-491 mmu-mir-191 mmu-mir-6930 mmu-mir-6979 mmu-mir-8094 mmu-mir-7052 mmu-mir-7016 mmu-mir-26b mmu-mir-8112 mmu-mir-1291 mmu-mir-6977 mmu-mir-425 mmu-mir-7090 mmu-mir-6946 mmu-mir-148a mmu-mir-1b mmu-mir-6922 mmu-mir-546 mmu-mir-130b mmu-mir-7231 mmu-mir-1936 mmu-mir-697 mmu-mir-7666
mmu-mir-7663 mmu-mir-320 mmu-mir-6913 mmu-mir-6921 mmu-mir-301b mmu-mir-338 mmu-mir-5617 mmu-mir-18b mmu-mir-7013 mmu-mir-6960 mmu-mir-25 mmu-mir-6916 mmu-mir-331 mmu-let-7f-1 mmu-mir-7038 mmu-mir-378a mmu-mir-8101 mmu-mir-7650 mmu-mir-19b-1 mmu-mir-1668 mmu-mir-7115 mmu-mir-3061 mmu-mir-6961 mmu-mir-34b mmu-mir-1843a
mmu-mir-1943 mmu-mir-5046 mmu-mir-343 mmu-mir-6539 mmu-mir-1950 mmu-mir-34c mmu-mir-5621 mmu-mir-3108 mmu-mir-7053 mmu-mir-8106 mmu-mir-7031 mmu-mir-350 mmu-mir-8104 mmu-mir-486a mmu-mir-339 mmu-mir-7065 mmu-mir-7034 mmu-mir-1896 mmu-mir-6384 mmu-mir-1306 mmu-mir-92a-1 mmu-mir-155 mmu-mir-6936 mmu-mir-6937 mmu-mir-7119
mmu-mir-29c mmu-mir-1960 mmu-mir-6407 mmu-mir-30c-1 mmu-mir-6392 mmu-mir-7670 mmu-mir-6951 mmu-mir-219b mmu-mir-207 mmu-mir-211 mmu-mir-6933 mmu-mir-9768 mmu-mir-5625 mmu-mir-6990 mmu-mir-1839 mmu-mir-326 mmu-mir-7036b mmu-mir-8090 mmu-mir-3058 mmu-mir-193a mmu-mir-32 mmu-mir-301a mmu-mir-7659 mmu-mir-3474 mmu-mir-203
mmu-mir-6959 mmu-mir-148b mmu-mir-18a mmu-mir-7029 mmu-mir-7661 mmu-mir-7046 mmu-mir-1930 mmu-mir-7033 mmu-mir-3473e mmu-mir-7073 mmu-mir-3098 mmu-mir-6914 mmu-mir-7032 mmu-mir-107 mmu-mir-8092 mmu-mir-6897 mmu-mir-1966 mmu-mir-3112 mmu-mir-7078 mmu-mir-551b mmu-mir-5125 mmu-mir-15b mmu-mir-7021 mmu-mir-423 mmu-mir-694
mmu-mir-346 mmu-mir-98 mmu-mir-26a-1 mmu-mir-7675 mmu-mir-7236 mmu-mir-6994 mmu-mir-6931 mmu-mir-101b mmu-mir-5120 mmu-mir-761 mmu-mir-6958 mmu-mir-3067 mmu-mir-8093 mmu-mir-5624 mmu-mir-7224 mmu-mir-3971 mmu-mir-5131 mmu-mir-7081 mmu-mir-1843b mmu-mir-103-2 mmu-mir-3084-1 mmu-mir-8098 mmu-mir-210 mmu-mir-876 mmu-mir-7117
mmu-mir-128-1 mmu-mir-21b mmu-mir-3473d mmu-mir-7080 mmu-mir-7036a mmu-mir-5101 mmu-mir-7654 mmu-mir-7578 mmu-mir-7054 mmu-mir-6902 mmu-mir-5710 mmu-mir-7651 mmu-mir-1958 mmu-mir-5133 mmu-mir-7003 mmu-mir-678 mmu-mir-6912 mmu-mir-5619 mmu-mir-3473f mmu-mir-20a mmu-mir-7212 mmu-mir-6971 mmu-mir-877 mmu-let-7d mmu-mir-7674
mmu-mir-7a-1 mmu-mir-340 mmu-mir-6901 mmu-mir-7669 mmu-mir-5618 mmu-mir-1192 mmu-mir-6345 mmu-mir-1967 mmu-mir-26a-2 mmu-mir-3473g mmu-mir-7009 mmu-let-7g mmu-mir-5100 mmu-mir-149 mmu-mir-574 mmu-mir-153 mmu-mir-3087 mmu-mir-6962 mmu-mir-1191a mmu-mir-7214 mmu-mir-872 mmu-mir-19a mmu-mir-6993 mmu-mir-3063 mmu-mir-1902
mmu-mir-5123 mmu-mir-3069 mmu-mir-1247 mmu-mir-7077 mmu-mir-5121 mmu-mir-6975 mmu-mir-142a mmu-mir-6919 mmu-mir-7059 mmu-mir-7082 mmu-mir-7063 mmu-mir-130a mmu-mir-719 mmu-mir-106a mmu-mir-7068 mmu-mir-6915 mmu-mir-6399 mmu-mir-363 mmu-mir-687 mmu-mir-6898 mmu-mir-17 mmu-mir-1892 mmu-mir-6996 mmu-mir-3064 mmu-mir-1931
mmu-mir-1947 mmu-mir-707 mmu-mir-1894 mmu-mir-140 mmu-mir-6387 mmu-mir-7652 mmu-mir-7026 mmu-mir-147 mmu-mir-30c-2 mmu-mir-3103 mmu-mir-1951 mmu-mir-717 mmu-mir-1948 mmu-mir-6910 mmu-mir-7019 mmu-mir-6997 mmu-mir-3091 mmu-mir-6955 mmu-mir-7028 mmu-let-7f-2 mmu-mir-6998 mmu-mir-7024 mmu-mir-24-1 mmu-mir-3076 mmu-mir-6516
mmu-mir-5122 mmu-mir-33 mmu-mir-6938 mmu-mir-5132 mmu-mir-6984 mmu-mir-1957a mmu-mir-23b mmu-mir-6391 mmu-mir-7037 mmu-mir-700 mmu-mir-16-2 mmu-mir-6904 mmu-mir-27b mmu-mir-1964 mmu-mir-7219 mmu-mir-22 mmu-mir-7672 mmu-let-7i mmu-mir-3084-2 mmu-mir-3967 mmu-mir-30d mmu-mir-3092 mmu-mir-8100 mmu-mir-705 mmu-mir-361
mmu-mir-151 mmu-mir-93 mmu-mir-324 mmu-mir-6541 mmu-mir-5128 mmu-mir-6973b mmu-mir-704 mmu-mir-345 mmu-mir-6976 mmu-mir-31 mmu-mir-7648 mmu-mir-6986 mmu-mir-6966 mmu-mir-1190 mmu-mir-103-1 mmu-mir-6967-1 mmu-mir-7227 mmu-mir-7075 mmu-mir-7067 mmu-mir-7084 mmu-mir-8107 mmu-mir-6968 mmu-mir-3094 mmu-mir-873a mmu-mir-5623
mmu-mir-6908 mmu-mir-7079 mmu-mir-7653 mmu-mir-6418 mmu-mir-6965 mmu-mir-1929 mmu-mir-6905 mmu-mir-181d mmu-mir-30a mmu-mir-7042 mmu-mir-7677 mmu-mir-181c mmu-mir-1949 mmu-mir-1938 mmu-mir-7061 mmu-mir-7001 mmu-let-7a-1 mmu-mir-6999 mmu-mir-706 mmu-mir-6335 mmu-mir-1981 mmu-mir-7018 mmu-mir-7092 mmu-mir-8095 mmu-mir-6900
